# maturation of LSU-rRNA

Organism: Arabidopsis thaliana
Source: Gene Ontology annotations
Aspect: biological process
Evidence codes: IBA biological aspect of ancestor; IEA electronic annotation

Any process involved in the maturation of a precursor Large SubUnit (LSU) ribosomal RNA (rRNA) molecule into a mature LSU-rRNA molecule.

Genes annotated directly (1):
- AT3G23620 (Ribosomal RNA processing Brix domain protein): involved in, IEA

Genes annotated directly: involved in, IBA (13):
- AT5G05450 (P-loop containing nucleoside triphosphate hydrolases superfamily protein)
- AT5G12220 (las1-like family protein)
- eIF6A (Translation initiation factor IF6)
- AT1G78190 (Trm112p-like protein)
- AT1G71280 (DEA(D/H)-box RNA helicase family protein)
- AT1G71370 (DEA(D/H)-box RNA helicase family protein)
- AT2G47610 (Ribosomal protein L7Ae/L30e/S12e/Gadd45 family protein)
- AT1G22270 (Trm112p-like protein)
- AT3G62870 (Ribosomal protein L7Ae/L30e/S12e/Gadd45 family protein)
- eIF6B (Translation initiation factor IF6)
- MEE49 (Ribosomal RNA processing Brix domain protein)
- OLI2 (S-adenosyl-L-methionine-dependent methyltransferases superfamily protein)
- AT4G26600 (S-adenosyl-L-methionine-dependent methyltransferases superfamily protein)

Further genes annotated to more specific terms (27):
AT3G09500 AT1G77030 AT5G06360 AT5G15550 AT5G48240 SVR1 AT1G15250 EMB2788 AT4G28820 AT5G11010 AT1G52300 AT3G13580 AT5G65900 AT3G16080 AT5G14520 AT2G39390 AT2G40360 AT2G01250 AT5G02610 AT3G55170 AT1G72270 AT1G80750 AT2G44120 AT3G18600 AT1G23280
AT4G25730 PPAN

Identifier: GO:0000470
Parent terms: is a rRNA processing; part of ribosomal large subunit biogenesis
Child terms with annotated genes: maturation of LSU-rRNA from tricistronic rRNA transcript (SSU-rRNA, 5.8S rRNA, LSU-rRNA) (27); maturation of LSU-rRNA from tetracistronic rRNA transcript (SSU-rRNA, LSU-rRNA, 4.5S-rRNA, 5S-rRNA) (1)
